inner ear disease
Drosophila melanogaster, Alliance of Genome Resources disease annotations

An auditory system disease that is located in the part of the ear that contains organs of the senses of hearing and equilibrium.

Identifier: DOID:2952
Synonyms: inner ear diseases; Labyrinth Disease; labyrinth diseases; labyrinthine disease
Parent terms: is a auditory system disease
Child terms with annotated genes: sensorineural hearing loss (211); otosclerosis (18); vestibular disease (15); cochlear disease (2)
Evidence codes: IEA electronic annotation

Associated genes (3):
- cag (cag): implicated via orthology, IEA based on CENPB (Hsa)
- ebd2 (earthbound 2): implicated via orthology, IEA based on CENPB (Hsa)
- CG3021 (uncharacterized protein): implicated via orthology, IEA based on trmu (Dre)

Further genes annotated to more specific terms (237):
CG31559, sky, CG34132, Sod3, tko, grn, Atpalpha, Ncc69, vsg, vvl, CatB, yki, jar, CG8630, Rh5, AsnRS-m, VGlut, Dhc93AB, Tmc, Eph, Klc, Moe, Act5C, ItgaPS4, Arr2,
CG10283, RnrS, Eglp4, salm, CG8907, amos, Myo10A, CG17036, Spn88Eb, CG6574, Dll, Spn55B, Spn53F, Fad2, Syx1A, Irk3, Cib2, osp, tj, Clic, Arp53D, so, Vha100-5, PNPase, Spn28Dc,
kek4, Spn88Ea, PMCA, Ctl2, Cad88C, Opa1, Spn28Da, mfr, prd, wfs1, Hpr1, CG15531, Eglp2, GstT1, NKCC, AIF, f, Tmtc2, Nmnat, Cont, qm, Act57B, dysc, Spn42Dd, MRP,
Tim8, Tmtc1, CG1103, Spn47C, aru, CG15130, ClC-a, CG7560, Vha100-1, Act42A, Nipped-A, Cad87A, nan, CG9981, dtn, dos, ato, KCNQ, Spn28Db, Sod1, Bdp1, pins, fwd, trr, gsb,
Cisd2, nec, Hr96, nrv1, Spn38F, Spn31A, CG2972, Nos, CG8916, bnl, Bcs1, Drip, CG13887, drk, homer, Spn27A, Arc2, Mitf, CG14694, Bhmt, Rbcn-3A, Lim3, Cdc14, bib, CG10621,
scb, Tmtc4, Pde1c, CaMKII, Fim, dare, Vps33B, CG12010, Rab27, FoxL1, Vha55, Cbp53E, HisRS, lab, Wbp2, acj6, Rh6, Irk2, CG4301, dia, CG3860, CG42302, Hml, fus, LysRS,
salr, Lpt, Act79B, Dhc1, iav, IleRS-m, Ubr1, Ent1, Eglp1, Act87E, Dnai2, Vha100-2, Gnf1, santa-maria, mgl, CG9743, Vha100-4, Tmhs, Sans, Prps, Spn28F, GstT4, dpp, Ndae1, Tmem43,
Spn43Aa, eya, CG3355, org-1, Ror, GstT3, Gpxl, Pex1, GstT2, CG12206, futsch, didum, CG4872, Ccs, l(1)G0196, nrv2, Su(Tpl), CG12531, Sh, Desat2, JhI-21, CG4613, spin, CG9747, SelR,
Tim13, Mcm2, Gad1, grh, Dnaaf4, Desat1, kermit, CG2246, Cat, zip, Vha100-3, vkg, Zmynd10, Cad99C, Rift, Spn28B, inaD, Ogg1, ERR, ck, Myo95E, Sod2, Prestin, CG8197, Act88F,
nrv3, clos, Col4a1, rut, CG5921, Utx, CG10939, ninaC, gsb-n, Lmx1a, Hsc70-1, Naa80
